Hypoplastic vertebral bodies
Homo sapiens, Human Phenotype Ontology gene annotations

Identifier: HP:0008479
Synonyms: Small vertebrae; Small vertebral bodies; Underdeveloped back bones
Parent terms: is a Abnormal vertebral body morphology; is a Vertebral hypoplasia
Child terms with annotated genes: Small cervical vertebral bodies (3)

Genes with this phenotype in their diseases (14):
- PRKAR1A (protein kinase cAMP-dependent type I regulatory subunit alpha): Acrodysostosis 1 with or without hormone resistance (OMIM:101800)
- GNS (glucosamine (N-acetyl)-6-sulfatase): mucopolysaccharidosis type 3D (OMIM:252940, 1/3)
- INPPL1 (inositol polyphosphate phosphatase like 1): opsismodysplasia (OMIM:258480); Opsismodysplasia (ORPHA:2746, very frequent); Schneckenbecken dysplasia (ORPHA:3144, very frequent)
- FUZ (fuzzy planar cell polarity protein): Caudal regression syndrome (ORPHA:3027, very frequent)
- TNFRSF11A (TNF receptor superfamily member 11a): Dysosteosclerosis (ORPHA:1782, very frequent)
- RINT1 (RAD50 interactor 1): infantile liver failure syndrome 3 (OMIM:618641, 3/3)
- POLR3A (RNA polymerase III subunit A): Wiedemann-Rautenstrauch syndrome (ORPHA:3455, occasional)
- VANGL1 (VANGL planar cell polarity protein 1): Caudal regression syndrome (ORPHA:3027, very frequent)
- SLC35D1 (solute carrier family 35 member D1): Schneckenbecken dysplasia (ORPHA:3144, very frequent)
- SUMF1 (sulfatase modifying factor 1): mucosulfatidosis (OMIM:272200)
- TCIRG1 (T cell immune regulator 1, ATPase H+ transporting V0 subunit a3): Dysosteosclerosis (ORPHA:1782, very frequent)
- GLB1 (galactosidase beta 1): GM1 gangliosidosis type 1 (OMIM:230500); GM1 gangliosidosis type 2 (OMIM:230600, 1/1); GM1 gangliosidosis type 1 (ORPHA:79255, occasional)
- SLC29A3 (solute carrier family 29 member 3): Dysosteosclerosis (ORPHA:1782, very frequent)
- LBR (lamin B receptor): Greenberg dysplasia (OMIM:215140, 1/2)

Further genes annotated to more specific terms (3):
ACVR1, CSPP1, KIAA0586
